Gene list: Regulation of T Cell Cytokine Production (GO:0002724)
Species: Homo sapiens
Database: Enrichr library GO Biological Process 2026
Set type: genes annotated to a Gene Ontology biological process
Resource: http://www.geneontology.org/

Genes (24):
- B2M (beta-2-microglobulin)
- BTLA (B and T lymphocyte associated)
- CCR2 (C-C motif chemokine receptor 2)
- CD55 (CD55 molecule (Cromer blood group))
- CD7 (CD7 molecule)
- CLC (Charcot-Leyden crystal galectin)
- FOXP3 (forkhead box P3)
- FZD5 (frizzled class receptor 5)
- HFE (homeostatic iron regulator)
- HLA-A (major histocompatibility complex, class I, A)
- HLA-F (major histocompatibility complex, class I, F)
- LILRB4 (leukocyte immunoglobulin like receptor B4)
- MALT1 (MALT1 paracaspase)
- MAP3K7 (mitogen-activated protein kinase kinase kinase 7)
- NMU (neuromedin U)
- SECTM1 (secreted and transmembrane 1)
- SMAD7 (SMAD family member 7)
- TNFRSF14 (TNF receptor superfamily member 14)
- TNFRSF1B (TNF receptor superfamily member 1B)
- TNFSF4 (TNF superfamily member 4)
- TRAF2 (TNF receptor associated factor 2)
- TRAF6 (TNF receptor associated factor 6)
- TRPM4 (transient receptor potential cation channel subfamily M member 4)
- XCL1 (X-C motif chemokine ligand 1)
